Organism: Xenopus laevis
Source: Gene Ontology annotations
Aspect: biological process
Evidence codes: ISS sequence or structural similarity

Genes annotated directly (2):
- casp1.L (caspase 1 L homeolog): acts upstream of or within, ISS
- casp1.S (caspase 1 S homeolog): acts upstream of or within, ISS

GO term: pyroptotic inflammatory response
A gasdermin-dependent inflammatory response that is associated with the generation of pyrogenic mediators such as IL-1beta and IL-18. Gasdermins are activated by caspase-1 or caspase-4/11, or by certain granzymes. In some, but not all cells, it can lead to pyroptotic programmed cell death.
Identifier: GO:0070269
Parent terms: is a inflammatory response
